Branchioma
Homo sapiens, Rat Genome Database disease ontology annotations

A tumor derived from branchial epithelium or branchial rests. (Dorland, 27th ed)

Identifier: DOID:9005282
Synonyms: Branchial Cleft Cyst; Branchial Cleft Cysts; Branchial Cyst; Branchial Cysts; Branchiomas
Parent terms: is a Cysts
Evidence codes: IAGP association of genotype and phenotype

Genes annotated directly (1):
- PAX3 (paired box 3): IAGP from ClinVar
